# maturity-onset diabetes of the young type 7

Organism: Homo sapiens
Source: GenCC gene-disease validity submissions

Genes (1):
- KLF11 (KLF transcription factor 11): strong (autosomal dominant, Labcorp Genetics (formerly Invitae)) PMID:15774581 PMID:23589285; limited (autosomal dominant, PanelApp Australia) PMID:15774581 PMID:23589285

Identifier: MONDO:0012513
